autosomal recessive intellectual developmental disorder 60
Homo sapiens, Alliance of Genome Resources disease annotations

An autosomal recessive intellectual developmental disorder that has material basis in homozygous mutation in the TAF13 gene on chromosome 1p13.

Identifier: DOID:0081222
Synonyms: INTELLECTUAL DISABILITY, AUTOSOMAL RECESSIVE 60; Mental Retardation, Autosomal Recessive 60; MRT60; TAF13-RELATED CONDITION
Parent terms: is a autosomal recessive intellectual developmental disorder
Evidence codes: IAGP association of genotype and phenotype

Associated genes (1):
- TAF13 (TATA-box binding protein associated factor 13): implicated, IAGP
